Transcription factor: NFE2L1 (NFE2 like bZIP transcription factor 1)
Species: Homo sapiens
Database: ChEA3, GTEx co-expression library
Content: the 300 genes whose expression follows the factor's most closely across GTEx samples

Co-expressed genes (300):
TRIM54, CMYA5, USP13, UBR3, POPDC3, DCAF6, PFKM, PROB1, TRDN, OBSCN, ZNF106, PDE4DIP, LRRC2, MYO18B, RAB12, CUL4A, RAD23A, BCL2L13, TAF12-DT, MYPN, CAND2, UNC45B, ASB2, OPTN, C19orf47,
COQ8A, EYA4, ALPK3, TTN, PLPP7, PRKAA2, NRAP, KPNA4, TXLNB, KLHL41, NIPSNAP2, LMOD3, BTBD1, MLIP, PGM1, POLR3GL, RYR1, ENO3, UBE3A, RBM24, E2F6, ECPAS, KPNA3, EGLN1, CHCHD3,
GNPAT, ANO5, PACSIN3, SRL, COPS5, SH3BGR, STYXL2, MYOM1, UTP11, ASB8, PTGES3L, HJV, STAC3, TMOD1, KEAP1, CHRNB1, ART3, CKM, IP6K3, ACTN2, SMYD1, FXR2, FHL3, POPDC1-AS1, POPDC1,
TMEM38B, EIF2B3, CSDE1, LBX1, SMTNL2, FILIP1, ASB11, MRPS9, PSMD7, RPUSD4, PSMC1, HADHB, KCNJ11, CUL5, KLHL30, SCHIP1, WWP1, RAPSN, HADHA, MYOM3, KPNA1, TRIM63, ARIH2, TACC2, CAP2,
USO1, ASB10, CFAP61, EPM2A, ZYG11B, TMEM143, MACROD1, SGCA, CNBP, PLAA, CAV3, PDLIM3, RETREG1, HMGN3-AS1, PHKA1, FYCO1, OGDH, JSRP1, MAPK12, SGCG, NEXN, AFG3L2, MDH2, KLHL38, RNFT1-DT,
PYGM, CLIC5, RPL3L, DUSP13B, NAA30, PGPEP1L, PRKAR2A, SIX4, P2RX6, AIMP2, PRKN, TMEM233, MYO18A, LMOD2, RILPL1, LRRC47, CFL2, MB, CACNG6, TNNC1, MYOZ1, CLTCL1, UBE2D4, C22orf39, MTLN,
PDHX, ADSL, UBAC1, FEM1A, SLN, SAMM50, COX10, NT5C1A, SYPL2, ATP2A2, UCP3, SPTB, SLC2A4, ANKRD23, ILRUN, TRIM72, CYB5R1, PRECSIT, PHKB, NDUFV3, MRPS18B, LINC01372, CAVIN4, C10orf71, TMOD4,
ATE1, MAPDA, SNORA31B, MYBPC1, MITF, TCAP, PHKG1, PCNT, ADSS1, RPP14, MYF6, ASB16, PDLIM5, FXR1, GYS1, BRF2, MAP3K20, SLC25A12, CDC37L1, KLHL40, BEST3, CACNG1, SLC29A2, RNF123, CACNA2D1,
PSMD1, SYNC, CCDC127, JPH1, GPD1L, HSF2, ART1, SUCLA2, PSMB5, CCDC43, PHYH, PPP1R3A, TMEM38A, ZC3HC1, PCBD2, MNAT1, ASB12, AK1, LINGO4, PHTF2, HECTD1, UBXN2A, KCNA7, NDUFS1, UBFD1,
PAIP1, PSMC2, BIN1, KBTBD12, NNT, PYGO1, CLIP1, TNNC2, ENDOG, SMPX, MLYCD, YBX3, CKMT2, APOBEC2, ANKRD39, ITIH6, WBP4, COX7A1, SCN4A, NFIC, TIMMDC1, TNNI2, NPLOC4, SYNPO2L, RAI1-AS1,
GMPR, SPAG7, LDB3, ACO2, FRMD3, ASB15, STRN3, MRLN, HIF1AN, MYBPC2, FITM1, ADCY9, DNAJB6, RASA4B, MRPL15, RRAGD, DNASE1L1, DDX19A, IMMT, CUTC, RGS9BP, COX6A2, PSMA7, LRRC14B, HRC,
SYNPO, LRRC39, TNNT3, PPTC7, MYOM2, LINC01996, USP28, ZNF41, SETD3, MAFA, ACVR2B-AS1, RRP15, ALPK2, FSD2, UQCRFS1, FUNDC2, RWDD2B, TNNT1, FBXO40, GRSF1, PRKAG1, PPP1R27, PRKRA, TRIM52-AS1, TRPT1
